Organism: Homo sapiens
Source: Harmonizome dataset Pathway Commons Protein-Protein Interactions
Set type: interacting protein
Association: protein-protein associations from low-throughput or high-throughput protein-protein interaction data
Measurement: association by data aggregation

Genes (222):
ACSL1, ACSL3, ACSL4, AFG3L2, AGPS, AIFM1, AKAP8L, ALDH3A2, APMAP, ARFGEF1, ARFGEF2, ARL8B, ATAD3A, ATAD3B, ATP1A1, ATP1B3, ATP2A2, ATP2B4, ATP5F1A, ATP5F1B, ATP5F1C, ATP5PB, ATP5PO, ATR, AUP1,
B3GNT1, BCAP31, CAD, CANX, CAPRIN1, CCNC, CDK19, CERS1, CIP2A, CLCC1, CLPB, CLPTM1, CLPX, COMT, COPA, COPB1, COPB2, CSTF1, CYB5R3, CYP51A1, DDB1, DDOST, DDX20, DHCR7, DHRS7,
DHRS7B, DNAJA1, DNAJA2, DNAJB12, DPM1, DYNC1H1, DYNC1I2, DYNC1LI1, DYNC1LI2, EMD, EPHX1, ESYT1, ESYT2, FAF2, FANCD2, FAR1, FDFT1, GCN1, GDPD1, GFI1B, GLUD1, GNPAT, GOLGA2, HACD3, HADHA,
HAX1, HEATR1, HECTD1, HLA-C, HM13, HSD17B12, HSD17B7, HSPA1B, HSPA8, HSPD1, HUWE1, IPO7, IPO8, KLHDC2, KPNA2, LETM1, LMAN2, LMBR1, LPCAT1, LRPPRC, LRRC59, MDN1, MED12, MED13, MED13L,
MED14, MED15, MED16, MED17, MED20, MED23, MED24, MED25, MED26, MED27, MED29, MED4, MED8, MED9, MOGS, MON2, MTDH, MTX1, NCLN, NDUFS2, NDUFS3, NIPSNAP1, NLRX1, NOMO1, NOP58,
NSDHL, NUP205, NUP210, NUP93, OSBPL8, PGAM5, PGRMC1, PGRMC2, PHGDH, PIKFYVE, POLR2A, POLR2B, PPP6C, PPT1, PRKAR2A, PRKDC, PSMC6, PTGES2, PTOV1, PTPN1, PYCR2, RAB11A, RAB14, RAB2A, RAB4A,
RAB5B, RAB5C, RAB6A, RAB7A, RAB8A, RAD23B, RAI14, RDH11, RDH13, RFC3, RPL14, RPL3, RPN1, RTN4, RUVBL1, SACM1L, SCAMP3, SCCPDH, SCFD1, SCO2, SEC22B, SEC61A1, SLC25A3, SLC25A5, SLC3A2,
SLC7A5, SMC1A, SMC3, SPAG5, SPTLC1, SPTLC2, SRP68, SRP72, SRPRB, STT3A, STT3B, SUCLA2, TBC1D15, TBCD, TFRC, TIMM50, TM9SF4, TMED9, TMEM161A, TMX1, TNPO1, TOMM70, TOR1AIP1, TRAFD1, TRAP1,
TRIM28, TRIP13, TTI1, TUBA1B, TUBA1C, TUBB4B, TUFM, UBC, UBE3C, UNC45A, VAC14, VAT1, VCP, WRNIP1, XPO1, XPO5, YME1L1, YWHAB, YWHAE, YWHAG, YWHAQ, YWHAZ

Gene set: AGPAT6
1-acylglycerol-3-phosphate O-acyltransferase 6. Lysophosphatidic acid acyltransferases (EC 2.3.1.51) catalyze the conversion of lysophosphatidic acid (LPA) to phosphatidic acid (PA). LPA and PA are involved in signal transduction and lipid biosynthesis.[supplied by OMIM, Apr 2004] (NCBI Entrez Gene Database, 137964)
Link: http://www.ncbi.nlm.nih.gov/gene/137964
